Compounds and their targets, DGIdb
Organism: Homo sapiens

GSK-LSD1: KDM1A (inhibitor; GuideToPharmacology)
CC-90011: KDM1A (inhibitor; GuideToPharmacology); DNASE1L3 (TTD)
GSK2879552: KDM1A (inhibitor; GuideToPharmacology); DNASE1L3 (TTD)
DAMINOZIDE: KDM2A (inhibitor; GuideToPharmacology); KDM7A (inhibitor; GuideToPharmacology); PHF8 (inhibitor; GuideToPharmacology)
PRALIDOXIME IODIDE: KDM4A (DTC)
INDAZOLE-3-CARBOXYLICACID: KDM4A (DTC)
DIPROTIN A: KDM4A (DTC)
N-METHYLHISTAMINE DIHYDROCHLORIDE: KDM4A (DTC)
ISOQUINOLINE-3-CARBOXYLIC ACID: KDM4A (DTC)
N',N'-DIMETHYLARGININE HCL: KDM4A (DTC)
DNDI1417784: KDM4A (DTC)
CYCLOHETERPHYLLIN: KDM4A (DTC)
1-AMINOCYCLOPROPANECARBOXYLIC ACID HCL: KDM4A (DTC)
ROXARSONE: KDM4A (DTC)
N-(2,4-DIMETHYLPHENYL)BENZENESULFONAMIDE: KDM4A (DTC)
DNDI1417207: KDM4A (DTC)
DNDI1417213: KDM4A (DTC)
BENZOXAZOLINONE: KDM4A (DTC)
SJ000113372: KDM4A (DTC); BAZ2B (DTC)
PYRAZINOIC ACID: KDM4A (DTC); BAZ2B (DTC); EHMT2 (DTC)
GNF-PF-2671: KDM4A (DTC); BAZ2B (DTC); GNAS (DTC)
TDR78834: KDM4A (DTC); BAZ2B (DTC); HSD17B10 (DTC)
PROTOCATECHUALDEHYDE: KDM4A (DTC); BAZ2B (DTC); KDM4E (DTC)
GNF-PF-3416: KDM4A (DTC); BAZ2B (DTC); TP53 (DTC)
(S)-MAP4 HCL: KDM4A (DTC); EHMT2 (DTC)
CEFAZOLIN: KDM4A (DTC); EHMT2 (DTC)
SOLYPERTINE TARTRATE: KDM4A (DTC); EYA2 (DTC)
BUTOCONAZOLE: KDM4A (DTC); HSP90AA1 (DTC)
IMIDAZOLE-4-ACETIC ACID HCL: KDM4A (DTC); KDM4E (DTC)
METRAZOLINE OXALATE: KDM4A (DTC); KDM4E (DTC); EHMT2 (DTC)
DNDI1417776: KDM4A (DTC); NPY1R (DTC); NPY2R (DTC)
BAS-8770957: KDM4A (DTC); PIM1 (DTC)
BAS-8770954: KDM4A (DTC); PIM1 (DTC)
BAS-8770949: KDM4A (DTC); PIM1 (DTC); EHMT2 (DTC)
2-ANILINOPYRIDINE: KDM4A (DTC); PLK1 (DTC)
ACETOSIDE: KDM4A (DTC); POLI (DTC); POLK (DTC)
LAVENDUSTIN B: KDM4A (DTC); POLI (DTC); POLK (DTC)
CHLOROGENIC ACID: KDM4A (DTC); PTPN1 (inhibitor; GuideToPharmacology); EHMT2 (DTC)
GNF-PF-1935: KDM4A (DTC); RAD54L (DTC)
TRIMETHYLCOLCHICINIC ACID: KDM4A (DTC); SENP8 (DTC)
